Organism: Rattus norvegicus
Source: Rat Genome Database, Mammalian Phenotype annotations

Genes whose perturbation gives this phenotype (1):
- Galt (galactose-1-phosphate uridylyltransferase): PMID:32882063; PMID:31845342

Phenotype: abnormal galactose homeostasis
anomaly in the processes involved in the maintenance of an internal equilibrium of galactose in the fluids and tissues
Identifier: MP:0004018
Parent terms: is a abnormal homeostasis
Child terms with annotated genes: abnormal galactitol level (1)
